Hcfc1 (host cell factor C1) (part 4 of 4)
Mus musculus, TFLink, small- and large-scale evidence

Targets, continued:
Siva1, Six1, Six4, Six5, Ska1, Ska2, Ska3, Skap1, Skap2, Ski, Skic2, Skic3, Skic8, Skil, Skp1, Skp2, Sla, Slain1, Slain2, Slamf8, Slamf9, Slbp, Slc10a3, Slc10a6, Slc10a7,
Slc11a2, Slc12a2, Slc12a4, Slc12a5, Slc12a6, Slc12a7, Slc12a9, Slc15a3, Slc15a4, Slc16a1, Slc16a10, Slc16a11, Slc16a13, Slc16a3, Slc16a6, Slc17a5, Slc17a9, Slc18a1, Slc19a1, Slc19a2, Slc1a2, Slc1a4, Slc1a5, Slc20a1, Slc22a15,
Slc22a21, Slc22a23, Slc22a4, Slc22a5, Slc23a2, Slc25a1, Slc25a10, Slc25a11, Slc25a12, Slc25a13, Slc25a14, Slc25a15, Slc25a16, Slc25a17, Slc25a19, Slc25a20, Slc25a21, Slc25a22, Slc25a23, Slc25a25, Slc25a26, Slc25a27, Slc25a28, Slc25a29, Slc25a3,
Slc25a30, Slc25a32, Slc25a33, Slc25a35, Slc25a36, Slc25a38, Slc25a39, Slc25a4, Slc25a40, Slc25a42, Slc25a44, Slc25a45, Slc25a46, Slc25a5, Slc25a51, Slc25a53, Slc26a1, Slc26a11, Slc26a2, Slc26a6, Slc27a2, Slc27a4, Slc28a2, Slc29a1, Slc29a2,
Slc29a3, Slc29a4, Slc2a1, Slc2a3, Slc2a4, Slc2a5, Slc2a8, Slc2a9, Slc30a1, Slc30a3, Slc30a4, Slc30a5, Slc30a6, Slc30a7, Slc30a9, Slc31a1, Slc31a2, Slc33a1, Slc33a2, Slc34a2, Slc35a1, Slc35a2, Slc35a3, Slc35a4, Slc35a5,
Slc35b1, Slc35b2, Slc35b3, Slc35b4, Slc35c1, Slc35d1, Slc35e1, Slc35e2, Slc35e3, Slc35e4, Slc35f2, Slc35f4, Slc35f5, Slc35f6, Slc35g1, Slc35h1, Slc36a1, Slc36a4, Slc37a1, Slc37a2, Slc37a3, Slc38a1, Slc38a10, Slc38a12, Slc38a2,
Slc38a3, Slc38a6, Slc38a7, Slc38a9, Slc39a1, Slc39a10, Slc39a11, Slc39a13, Slc39a14, Slc39a3, Slc39a4, Slc39a6, Slc39a7, Slc39a8, Slc39a9, Slc3a2, Slc41a1, Slc41a2, Slc41a3, Slc43a1, Slc43a2, Slc43a3, Slc44a1, Slc45a2, Slc45a3,
Slc45a4, Slc46a1, Slc46a3, Slc47a2, Slc48a1, Slc49a4, Slc4a1ap, Slc4a2, Slc4a3, Slc4a4, Slc4a5, Slc4a7, Slc4a8, Slc50a1, Slc52a2, Slc52a3, Slc5a3, Slc5a5, Slc5a6, Slc60a1, Slc60a2b, Slc61a1, Slc66a1, Slc66a2, Slc66a3,
Slc67a1, Slc67a2, Slc68a1, Slc68a2, Slc6a17, Slc6a19, Slc6a2, Slc6a21, Slc6a6, Slc6a8, Slc71a2, Slc72a1, Slc75a1, Slc7a1, Slc7a10, Slc7a11, Slc7a4, Slc7a5, Slc7a6, Slc7a6os, Slc7a7, Slc8a3, Slc8b1, Slc9a1, Slc9a2,
Slc9a5, Slc9a6, Slc9a8, Slc9a9, Slc9b1, Slc9d1, Slco3a1, Slco5a1, Slf1, Slf2, Slfn14, Slfn2, Slfn3, Slfn5, Slfn8, Slfn9, Slirp, Slit2, Slit3, Slk, Slmap, Sltm, Slu7, Slx1b, Slx4,
Slx4ip, Slx9, Smad1, Smad2, Smad3, Smad4, Smad5, Smad6, Smad7, Smad9, Smagp, Smap1, Smap2, Smarca4, Smarca5, Smarcad1, Smarcal1, Smarcb1, Smarcc1, Smarcc2, Smarcd1, Smarcd2, Smarcd3, Smarce1, Smc1a,
Smc1b, Smc2, Smc3, Smc4, Smc5, Smc6, Smchd1, Smcr8, Smdt1, Smg1, Smg5, Smg6, Smg7, Smg8, Smg9, Smim1, Smim10l1, Smim11, Smim12, Smim13, Smim14, Smim15, Smim17, Smim19, Smim20,
Smim23, Smim24, Smim26, Smim29, Smim3, Smim30, Smim33, Smim40, Smim5, Smim7, Smim8, Smn1, Smndc1, Smo, Smox, Smpd1, Smpd2, Smpd3, Smpd4, Sms, Smtn, Smtnl2, Smu1, Smurf1, Smurf2,
Smyd2, Smyd3, Smyd4, Smyd5, Snai1, Snai3, Snap23, Snap25, Snap29, Snap47, Snapc1, Snapc2, Snapc3, Snapc4, Snapc5, Snapin, Snd1, Snf8, Snhg16, Snip1, Snn, Snph, Snrk, Snrnp200, Snrnp25,
Snrnp27, Snrnp35, Snrnp40, Snrnp48, Snrnp70, Snrpa, Snrpa1, Snrpb, Snrpb2, Snrpc, Snrpd1, Snrpd2, Snrpd3, Snrpe, Snrpf, Snrpg, Snrpn, Snta1, Sntb1, Sntb2, Snu13, Snupn, Snurf, Snw1, Snx1,
Snx10, Snx11, Snx12, Snx13, Snx14, Snx15, Snx16, Snx17, Snx18, Snx19, Snx2, Snx20, Snx21, Snx22, Snx25, Snx27, Snx29, Snx3, Snx30, Snx32, Snx4, Snx5, Snx6, Snx7, Snx8,
Soat1, Soat2, Sobp, Socs1, Socs2, Socs3, Socs4, Socs5, Socs6, Socs7, Sod1, Sod2, Son, Sord, Sort1, Sos1, Sos2, Sowahc, Sox12, Sox13, Sox5, Sox7, Sox8, Sp1, Sp100,
Sp2, Sp3, Sp4, Spa17, Spaca4, Spaca6, Spaca9, Spag16, Spag4, Spag5, Spag7, Spag8, Spag9, Spart, Spast, Spata1, Spata17, Spata18, Spata2, Spata24, Spata2l, Spata31e2, Spata33, Spata6, Spata6l,
Spata7, Spats1, Spc24, Spc25, Spcs1, Spcs2, Spcs3, Spdl1, Spdya, Spdye4b, Specc1, Specc1l, Spef1, Spef1l, Spef2, Speg, Spg11, Spg21, Spg7, Sphk1, Sphk2, Spi1, Spice1, Spidr, Spindoc,
Spink10, Spint1, Spmap2l, Spmip7, Spn, Spns1, Spns2, Spock1, Spop, Spopl, Spout1, Sppl2a, Sppl2b, Sppl3, Spr, Spred1, Spred2, Spred3, Spring1, Sprn, Sprtn, Spry1, Spry2, Spry4, Spryd3,
Spryd4, Spryd7, Spsb1, Spsb2, Spsb3, Sptb, Sptbn1, Sptbn4, Sptlc1, Sptlc2, Sptssa, Spty2d1, Sqle, Sqor, Sqstm1, Sra1, Srbd1, Srcap, Srcin1, Srd5a1, Srd5a3, Srebf1, Srebf2, Srek1ip1, Srf,
Srfbp1, Srgap1, Srgap2, Srgn, Sri, Srl, Srm, Srp14, Srp19, Srp68, Srp72, Srp9, Srpk1, Srpk2, Srpra, Srprb, Srr, Srrd, Srrm1, Srrm2, Srrm3, Srrt, Srsf1, Srsf10, Srsf11,
Srsf2, Srsf3, Srsf4, Srsf5, Srsf6, Srsf7, Srsf9, Srxn1, Ss18, Ss18l1, Ss18l2, Ssb, Ssbp1, Ssbp2, Ssbp3, Ssbp4, Ssc4d, Ssh1, Ssh2, Ssh3, Ssmem1, Ssna1, Ssr1, Ssr2, Ssr3,
Ssr4, Ssrp1, Ssu72, Ssx2ip, St13, St3gal2, St3gal3, St3gal4, St3gal5, St3gal6, St6gal1, St6galnac2, St6galnac3, St6galnac4, St6galnac6, St7, St7l, St8sia3, St8sia4, St8sia5, St8sia6, Stab1, Stab2, Stac, Stag1,
Stag2, Stag3, Stam, Stam2, Stambp, Stap2, Stard3, Stard3nl, Stard4, Stard6, Stard7, Stat3, Stat5a, Stat5b, Stat6, Stau1, Stau2, Stbd1, Stc2, Steap1, Steap2, Steap3, Stil, Stim1, Stim2,
Stimate, Stip1, Stk10, Stk11, Stk11ip, Stk16, Stk17b, Stk24, Stk25, Stk3, Stk32a, Stk35, Stk36, Stk38, Stk38l, Stk4, Stk40, Stkld1, Stmn1, Stn1, Stom, Stoml1, Stoml2, Ston1, Ston2,
Stox1, Stpg1, Stpg2, Strada, Stradb, Strap, Strbp, Strc, Strip1, Strn3, Strn4, Stt3a, Stt3b, Stum, Stx11, Stx12, Stx16, Stx17, Stx18, Stx1a, Stx1b, Stx2, Stx4a, Stx5a, Stx6,
Stx7, Stx8, Stxbp1, Stxbp2, Stxbp3, Stxbp4, Stxbp5, Stxbp5l, Stxbp6, Styx, Styxl1, Sub1, Sucla2, Suclg1, Suclg2, Suco, Suds3, Sufu, Sugct, Sugp1, Sugp2, Sugt1, Sulf2, Sult2b1, Sumf1,
Sumf2, Sumo1, Sumo2, Sumo3, Sun1, Sun2, Suox, Supt16, Supt20, Supt3, Supt4a, Supt5, Supt6, Supt7l, Supv3l1, Surf1, Surf2, Surf4, Surf6, Susd1, Susd3, Susd4, Susd6, Suv39h1, Suv39h2,
Suz12, Sv2c, Svbp, Svep1, Svil, Svip, Svop, Swap70, Swi5, Swsap1, Swt1, Syap1, Syce2, Syce3, Sycp3, Syde1, Syde2, Syf2, Syk, Sympk, Syn3, Syncrip, Syndig1, Syndig1l, Syne3,
Syngap1, Syngr1, Syngr2, Syngr3, Syngr4, Synj1, Synj2, Synj2bp, Synpo, Synrg, Syp, Sypl1, Sys1, Syt10, Syt11, Syt2, Syt3, Syvn1, Szrd1, Szt2, T, Tab1, Tab2, Tab3, Tacc1,
Tacc3, Taco1, Tada1, Tada2a, Tada2b, Tada3, Taf1, Taf10, Taf11, Taf12, Taf13, Taf15, Taf1a, Taf1b, Taf1c, Taf1d, Taf3, Taf4, Taf4b, Taf5, Taf5l, Taf6, Taf6l, Taf7, Taf8,
Taf9, Tafa5, Tagap, Tagln2, Tal1, Taldo1, Tamm41, Tanc1, Tanc2, Tango2, Tango6, Tank, Taok1, Taok2, Taok3, Tap1, Tap2, Tapbp, Tapbpl, Tapt1, Tarbp1, Tarbp2, Tardbp, Tarm1, Tars1,
Tars2, Tars3, Tas1r1, Tasor, Tasor2, Tasp1, Tatdn1, Tatdn2, Tatdn3, Tax1bp1, Tax1bp3, Taz, Tbata, Tbc1d1, Tbc1d10a, Tbc1d10b, Tbc1d10c, Tbc1d12, Tbc1d13, Tbc1d14, Tbc1d15, Tbc1d17, Tbc1d19, Tbc1d2, Tbc1d20,
Tbc1d22a, Tbc1d22b, Tbc1d23, Tbc1d24, Tbc1d25, Tbc1d2b, Tbc1d31, Tbc1d32, Tbc1d4, Tbc1d5, Tbc1d7, Tbc1d8, Tbc1d8b, Tbc1d9, Tbc1d9b, Tbca, Tbcb, Tbcc, Tbccd1, Tbcd, Tbce, Tbcel, Tbck, Tbk1, Tbkbp1,
Tbl1xr1, Tbl2, Tbl3, Tbp, Tbpl1, Tbrg1, Tbrg4, Tbx15, Tbx18, Tbx2, Tbx21, Tbx3, Tbx6, Tbxas1, Tcam1, Tcea1, Tcea2, Tcea3, Tceal8, Tceal9, Tceanc, Tceanc2, Tcerg1, Tcf12, Tcf19,
Tcf25, Tcf3, Tcf4, Tcf7l2, Tchp, Tcirg1, Tcn2, Tcof1, Tcp1, Tcp11, Tcp11l1, Tcp11l2, Tcp11x2, Tcta, Tcte2, Tctn1, Tctn3, Tdg, Tdp1, Tdp2, Tdrd12, Tdrd3, Tdrd5, Tdrd7, Tead3,
Tec, Tecpr1, Tecpr2, Tecr, Tedc1, Tedc2, Teddm2, Tef, Tefm, Tekt5, Telo2, Ten1, Tenm2, Tenm3, Tenm4, Tent2, Tent4a, Tent4b, Tent5a, Tent5b, Tent5c, Tent5d, Tep1, Tepsin, Terf1,
Terf2, Terf2ip, Tert, Tesc, Tesk1, Tesk2, Tesmin, Tespa1, Tet2, Tet3, Tex10, Tex12, Tex13b, Tex13c2, Tex14, Tex15, Tex19.1, Tex2, Tex22, Tex261, Tex264, Tex30, Tex9, Tfam, Tfap4,
Tfb1m, Tfb2m, Tfcp2, Tfdp1, Tfdp2, Tfe3, Tfeb, Tfec, Tff1, Tfg, Tfip11, Tfpi, Tfpt, Tfr2, Tfrc, Tg, Tgds, Tgfa, Tgfb1, Tgfbr2, Tgfbr3, Tgfbrap1, Tgif1, Tgif2, Tgm1,
Tgs1, Tgtp1, Tgtp2, Tha1, Thada, Thap1, Thap11, Thap12, Thap2, Thap3, Thap4, Thap7, Them4, Them6, Them7, Thg1l, Thnsl1, Thoc1, Thoc2, Thoc2l, Thoc3, Thoc6, Thoc7, Thop1, Thrap3,
Thrb, Thsd4, Thsd7a, Thtpa, Thumpd1, Thumpd2, Thumpd3, Thyn1, Tia1, Tial1, Tiam1, Ticam1, Ticrr, Tifa, Tifab, Tigar, Tigd2, Tigd3, Tigd5, Timcc, Timeless, Timm10, Timm10b, Timm13, Timm17a,
Timm17b, Timm21, Timm22, Timm23, Timm44, Timm50, Timm8a1, Timm8b, Timm9, Timmdc1, Tinf2, Tiparp, Tipin, Tiprl, Tirap, Tjap1, Tjp1, Tk1, Tk2, Tkt, Tlcd1, Tlcd2, Tlcd3a, Tlcd5, Tle1,
Tle2, Tle3, Tle4, Tle6, Tlk1, Tlk2, Tln1, Tlnrd1, Tlr1, Tlr4, Tlx3, Tm2d1, Tm2d2, Tm2d3, Tm4sf5, Tm7sf2, Tm7sf3, Tm9sf1, Tm9sf2, Tm9sf3, Tm9sf4, Tma16, Tma7, Tmbim4, Tmbim6,
Tmc3, Tmc4, Tmc5, Tmc6, Tmc7, Tmc8, Tmcc1, Tmcc2, Tmcc3, Tmco1, Tmco4, Tmco6, Tmed1, Tmed10, Tmed2, Tmed3, Tmed4, Tmed5, Tmed7, Tmed8, Tmed9, Tmeff2, Tmem100, Tmem101, Tmem102,
Tmem106a, Tmem106b, Tmem106c, Tmem107, Tmem109, Tmem11, Tmem115, Tmem116, Tmem120a, Tmem120b, Tmem121b, Tmem123, Tmem126a, Tmem126b, Tmem127, Tmem128, Tmem129, Tmem131, Tmem131l, Tmem132a, Tmem132c, Tmem135, Tmem138, Tmem140, Tmem141,
Tmem143, Tmem144, Tmem147, Tmem14a, Tmem14c, Tmem150a, Tmem150b, Tmem150c, Tmem154, Tmem156, Tmem160, Tmem161a, Tmem161b, Tmem164, Tmem165, Tmem167, Tmem167b, Tmem168, Tmem169, Tmem170, Tmem170b, Tmem171, Tmem175, Tmem176a, Tmem176b,
Tmem177, Tmem179, Tmem179b, Tmem18, Tmem183a, Tmem184b, Tmem184c, Tmem185a, Tmem185b, Tmem186, Tmem19, Tmem191, Tmem192, Tmem198, Tmem198b, Tmem200c, Tmem201, Tmem203, Tmem205, Tmem208, Tmem209, Tmem214, Tmem216, Tmem217, Tmem218,
Tmem219, Tmem220, Tmem221, Tmem222, Tmem223, Tmem229b, Tmem230, Tmem231, Tmem234, Tmem237, Tmem240, Tmem242, Tmem243, Tmem245, Tmem248, Tmem25, Tmem256, Tmem258, Tmem259, Tmem260, Tmem263, Tmem267, Tmem270, Tmem33, Tmem35b,
Tmem38a, Tmem38b, Tmem39a, Tmem39b, Tmem40, Tmem41a, Tmem41b, Tmem42, Tmem43, Tmem44, Tmem50a, Tmem50b, Tmem51, Tmem59, Tmem60, Tmem62, Tmem63b, Tmem64, Tmem65, Tmem67, Tmem68, Tmem69, Tmem70, Tmem71, Tmem74,
Tmem79, Tmem80, Tmem86a, Tmem87a, Tmem87b, Tmem8b, Tmem9, Tmem91, Tmem94, Tmem97, Tmem98, Tmem9b, Tmf1, Tmie, Tmod1, Tmod2, Tmod3, Tmpo, Tmppe, Tmsb10, Tmsb4x, Tmt1a, Tmtc3, Tmtc4, Tmub1,
Tmub2, Tmx1, Tmx2, Tmx3, Tmx4, Tnf, Tnfaip1, Tnfaip2, Tnfaip3, Tnfaip6, Tnfaip8, Tnfaip8l1, Tnfaip8l2, Tnfrsf12a, Tnfrsf13b, Tnfrsf14, Tnfrsf1a, Tnfrsf1b, Tnfrsf21, Tnfrsf22, Tnfrsf26, Tnfrsf8, Tnfrsf9, Tnfsf10, Tnfsf12,
Tnfsf13b, Tnfsf14, Tnfsf18, Tnfsf9, Tnfsfm13, Tnik, Tnip1, Tnip2, Tnip3, Tnk2, Tnks, Tnks2, Tnni2, Tnni3, Tnnt1, Tnnt2, Tnpo1, Tnpo2, Tnpo3, Tnrc18, Tnrc6b, Tnrc6c, Tns1, Tns2, Tns3,
Tnxb, Tob1, Tob2, Toe1, Togaram1, Togaram2, Tom1, Tom1l1, Tom1l2, Tomm20, Tomm22, Tomm34, Tomm40, Tomm40l, Tomm5, Tomm6, Tomm7, Tomm70a, Tomt, Top1, Top1mt, Top2a, Top2b, Top3a, Top3b,
Top6bl, Topbp1, Topors, Tor1a, Tor1aip1, Tor1aip2, Tor1b, Tor2a, Tor3a, Tor4a, Tox, Tox2, Tox4, Tpbgl, Tpcn1, Tpcn2, Tpd52, Tpd52l1, Tpd52l2, Tpgs1, Tpgs2, Tph1, Tph2, Tpi1, Tpk1,
Tpm1, Tpm3, Tpm4, Tpmt, Tpp1, Tpp2, Tpr, Tpra1, Tprg1l, Tprkb, Tprn, Tpst1, Tpst2, Tpt1, Tpx2, Tra2a, Tra2b, Trabd, Trabd2b, Tradd, Traf1, Traf2, Traf3, Traf3ip3, Traf4,
Traf5, Traf6, Traf7, Trafd1, Traip, Trak2, Tram1, Tram1l1, Trap1, Trappc1, Trappc10, Trappc11, Trappc12, Trappc13, Trappc14, Trappc2, Trappc2b, Trappc2l, Trappc3, Trappc4, Trappc6a, Trappc6b, Trappc8, Trappc9, Trdmt1,
Trem2, Treml2, Treml4, Trex1, Trf, Trhde, Triap1, Trib1, Trib2, Trib3, Trim11, Trim13, Trim14, Trim16, Trim17, Trim2, Trim21, Trim23, Trim24, Trim25, Trim26, Trim27, Trim28, Trim3, Trim30a,
Trim30b, Trim32, Trim34a, Trim34b, Trim35, Trim36, Trim37, Trim39, Trim41, Trim44, Trim45, Trim46, Trim47, Trim56, Trim58, Trim59, Trim62, Trim68, Trim7, Trim8, Trim80, Trio, Triobp, Trip10, Trip11,
Trip12, Trip13, Trip4, Trir, Trit1, Trmo, Trmt1, Trmt10a, Trmt10b, Trmt10c, Trmt11, Trmt112, Trmt13, Trmt1l, Trmt2a, Trmt44, Trmt5, Trmt6, Trmt61a, Trmt9b, Trmu, Trnau1ap, Trnt1, Troap, Trp53,
Trp53bp1, Trp53bp2, Trp53i13, Trp53inp1, Trp53inp2, Trp53rka, Trp53rkb, Trpc1, Trpc4ap, Trpm2, Trpm3, Trpm7, Trpm8, Trps1, Trpt1, Trpv2, Trrap, Trub1, Trub2, Tsacc, Tsc1, Tsc2, Tsc22d1, Tsc22d2, Tsc22d3,
Tsc22d4, Tsen15, Tsen2, Tsen34, Tsen54, Tsfm, Tsg101, Tsga10, Tshr, Tshz1, Tshz2, Tshz3, Tsku, Tsn, Tsnax, Tsnaxip1, Tspan12, Tspan13, Tspan14, Tspan17, Tspan2, Tspan3, Tspan31, Tspan32, Tspan4,
Tspan5, Tspan6, Tspan9, Tspear, Tspo, Tspoap1, Tspyl1, Tspyl2, Tspyl4, Tsr1, Tsr2, Tsr3, Tssc4, Tssk6, Tst, Tstd2, Tstd3, Ttbk2, Ttc1, Ttc13, Ttc14, Ttc16, Ttc17, Ttc19, Ttc21a,
Ttc21b, Ttc23, Ttc27, Ttc28, Ttc3, Ttc32, Ttc33, Ttc34, Ttc38, Ttc39a, Ttc39b, Ttc39d, Ttc4, Ttc41, Ttc5, Ttc7, Ttc8, Ttc9, Ttc9b, Ttc9c, Ttf1, Ttf2, Tti1, Tti2, Ttk,
Ttl, Ttll1, Ttll11, Ttll12, Ttll13, Ttll4, Ttll5, Ttll6, Ttll9, Ttpa, Ttpal, Ttyh1, Ttyh2, Ttyh3, Tub, Tuba1a, Tuba1b, Tuba1c, Tuba4a, Tubb2a, Tubb2b, Tubb4b, Tubb5, Tubb6, Tubd1,
Tube1, Tubg1, Tubg2, Tubgcp2, Tubgcp3, Tubgcp4, Tubgcp5, Tubgcp6, Tufm, Tuft1, Tulp3, Tulp4, Tusc1, Tusc2, Tusc3, Tut1, Tut4, Tut7, Tvp23b, Twf1, Twf2, Twnk, Twsg1, Txlna, Txlnb,
Txlng, Txn1, Txn2, Txndc11, Txndc12, Txndc15, Txndc16, Txndc17, Txndc5, Txndc9, Txnip, Txnl1, Txnl4a, Txnl4b, Txnrd1, Txnrd2, Txnrd3, Tyms, Tyro3, Tyrobp, Tysnd1, Tyw1, Tyw2, Tyw3, Tyw5,
Tzmp1, U2af1, U2af1l4, U2af2, U2surp, Uaca, Uap1, Uap1l1, Uba1, Uba2, Uba3, Uba5, Uba52, Uba6, Uba7, Ubac1, Ubac2, Ubald1, Ubald2, Ubap1, Ubap2, Ubap2l, Ubash3b, Ubb, Ubc,
Ube2a, Ube2b, Ube2c, Ube2d1, Ube2d2a, Ube2d3, Ube2e1, Ube2e3, Ube2f, Ube2g1, Ube2g2, Ube2h, Ube2i, Ube2j1, Ube2j2, Ube2k, Ube2l3, Ube2l6, Ube2m, Ube2n, Ube2o, Ube2q1, Ube2q2, Ube2r2, Ube2s,
Ube2t, Ube2v1, Ube2v2, Ube2w, Ube2z, Ube3a, Ube3b, Ube3c, Ube3d, Ube4a, Ube4b, Ubfd1, Ubiad1, Ubl3, Ubl4a, Ubl5, Ubl7, Ublcp1, Ubn1, Ubn2, Ubox5, Ubp1, Ubqln1, Ubqln2, Ubqln4,
Ubr1, Ubr2, Ubr3, Ubr4, Ubr5, Ubr7, Ubtd1, Ubtd2, Ubxn1, Ubxn11, Ubxn2a, Ubxn2b, Ubxn4, Ubxn6, Ubxn7, Uchl1, Uchl3, Uchl5, Uck1, Uck2, Uckl1, Ucp2, Uevld, Ufc1, Ufd1,
Ufl1, Ufm1, Ufsp1, Ufsp2, Ugcg, Ugdh, Uggt1, Uggt2, Ugp2, Ugt1a1, Ugt1a6b, Uhmk1, Uhrf1, Uhrf2, Uimc1, Ulbp1, Ulk1, Ulk2, Ulk3, Ulk4, Umad1, Umps, Unc119, Unc119b, Unc13a,
Unc13b, Unc13d, Unc45a, Unc50, Unc5a, Unc5b, Unc5c, Unc5cl, Unc80, Unc93b1, Ung, Unk, Unkl, Upf1, Upf2, Upf3a, Upf3b, Upk2, Upp2, Uprt, Uqcc1, Uqcc2, Uqcc3, Uqcc4, Uqcc5,
Uqcc6, Uqcr10, Uqcr11, Uqcrb, Uqcrc1, Uqcrc2, Uqcrfs1, Uqcrh, Uqcrq, Urb1, Urb2, Uri1, Urm1, Urod, Uros, Usb1, Use1, Usf1, Usf2, Usf3, Uso1, Usp1, Usp10, Usp11, Usp12,
Usp13, Usp14, Usp15, Usp16, Usp18, Usp19, Usp2, Usp20, Usp21, Usp22, Usp24, Usp25, Usp27x, Usp28, Usp29, Usp3, Usp30, Usp31, Usp32, Usp33, Usp34, Usp35, Usp36, Usp37, Usp38,
Usp39, Usp4, Usp40, Usp42, Usp43, Usp45, Usp46, Usp47, Usp48, Usp49, Usp5, Usp53, Usp6nl, Usp8, Usp9x, Uspl1, Utp11, Utp14a, Utp14b, Utp15, Utp18, Utp20, Utp23, Utp25, Utp3,
Utp4, Utp6, Uty, Uvrag, Uvssa, Uxs1, Uxt, Vac14, Vamp1, Vamp2, Vamp3, Vamp4, Vamp5, Vamp8, Vangl1, Vangl2, Vapa, Vapb, Vars1, Vars2, Vash2, Vasp, Vav1, Vav2, Vax1,
Vbp1, Vcf1, Vcf2, Vcl, Vcp, Vcpip1, Vcpkmt, Vdac1, Vdac2, Vdac3, Vegfa, Vezf1, Vezt, Vgf, Vgll4, Vhl, Vill, Vim, Vipas39, Vipr1, Virma, Vkorc1, Vkorc1l1, Vldlr, Vma12,
Vma21, Vma22, Vmac, Vmn1r4, Vmp1, Vopp1, Vpreb1a, Vps11, Vps13a, Vps13b, Vps13c, Vps13d, Vps16, Vps18, Vps25, Vps26a, Vps26b, Vps26c, Vps28, Vps29, Vps33a, Vps33b, Vps35, Vps35l, Vps36,
Vps37a, Vps37b, Vps37c, Vps37d, Vps39, Vps41, Vps45, Vps4a, Vps4b, Vps50, Vps51, Vps52, Vps53, Vps54, Vps72, Vps8, Vps9d1, Vrk1, Vrk2, Vrk3, Vsig10, Vsir, Vta1, Vti1a, Vti1b,
Vwa5a, Vwa8, Vwf, Wac, Wapl, Wars1, Wars2, Was, Wasf1, Wasf2, Washc1, Washc2, Washc3, Washc4, Washc5, Wasl, Wbp1, Wbp11, Wbp1l, Wbp2, Wbp4, Wdcp, Wdfy1, Wdfy2, Wdfy3,
Wdfy4, Wdhd1, Wdpcp, Wdr1, Wdr11, Wdr12, Wdr13, Wdr17, Wdr18, Wdr19, Wdr24, Wdr25, Wdr26, Wdr3, Wdr31, Wdr33, Wdr35, Wdr36, Wdr37, Wdr38, Wdr4, Wdr41, Wdr43, Wdr44, Wdr45,
Wdr45b, Wdr46, Wdr47, Wdr48, Wdr5, Wdr53, Wdr54, Wdr55, Wdr59, Wdr5b, Wdr6, Wdr62, Wdr7, Wdr70, Wdr73, Wdr74, Wdr75, Wdr76, Wdr77, Wdr81, Wdr82, Wdr83, Wdr83os, Wdr89, Wdr90,
Wdr91, Wdr93, Wdsub1, Wdtc1, Wee1, Wfdc3, Wfs1, Whamm, Whr1, Whrn, Wif1, Wipf1, Wipf2, Wipf3, Wipi1, Wipi2, Wiz, Wnk1, Wnk2, Wnk4, Wnt11, Wnt2b, Wnt3, Wnt4, Wnt5a,
Wnt7a, Wnt9b, Wrap53, Wrap73, Wrn, Wrnip1, Wsb1, Wsb2, Wscd1, Wscd2, Wtap, Wtip, Wwc1, Wwc2, Wwox, Wwp1, Wwp2, Wwtr1, Xab2, Xbp1, Xiap, Xk, Xkr4, Xkr6, Xkr7,
Xkr8, Xlr, Xlr3b, Xlr3c, Xndc1, Xntrpc, Xpa, Xpc, Xpnpep1, Xpnpep3, Xpo1, Xpo4, Xpo5, Xpo6, Xpo7, Xpot, Xpr1, Xrcc1, Xrcc2, Xrcc3, Xrcc4, Xrcc5, Xrcc6, Xrn1, Xrn2,
Xrra1, Xtbd1, Xxylt1, Xylt1, Xylt2, Yae1d1, Yaf2, Yap1, Yars1, Yars2, Ybx1, Ybx2, Ybx3, Ydjc, Yeats4, Yes1, Yif1a, Yif1b, Yipf1, Yipf2, Yipf3, Yipf4, Yipf5, Yipf6, Yjefn3,
Yju2, Yju2b, Ykt6, Ylpm1, Yme1l1, Yod1, Ypel1, Ypel2, Ypel3, Ypel5, Yrdc, Ythdc1, Ythdf1, Ythdf2, Ythdf3, Ywhab, Ywhae, Ywhag, Ywhah, Ywhaq, Ywhaz, Yy1, Yy2, Zbed3, Zbed4,
Zbed6, Zbp1, Zbtb1, Zbtb10, Zbtb11, Zbtb12, Zbtb14, Zbtb16, Zbtb17, Zbtb18, Zbtb2, Zbtb20, Zbtb22, Zbtb24, Zbtb25, Zbtb26, Zbtb3, Zbtb33, Zbtb34, Zbtb35, Zbtb37, Zbtb38, Zbtb39, Zbtb4, Zbtb40,
Zbtb41, Zbtb42, Zbtb43, Zbtb44, Zbtb45, Zbtb48, Zbtb49, Zbtb5, Zbtb6, Zbtb7a, Zbtb7b, Zbtb8a, Zbtb8b, Zbtb8os, Zbtb9, Zc2hc1a, Zc3h10, Zc3h11a, Zc3h12a, Zc3h12b, Zc3h12c, Zc3h13, Zc3h14, Zc3h15, Zc3h18,
Zc3h3, Zc3h4, Zc3h6, Zc3h7a, Zc3hav1, Zc3hav1l, Zc3hc1, Zc4h2, Zcchc10, Zcchc14, Zcchc17, Zcchc2, Zcchc24, Zcchc4, Zcchc7, Zcchc8, Zcchc9, Zcrb1, Zcwpw1, Zdhhc12, Zdhhc13, Zdhhc14, Zdhhc16, Zdhhc17, Zdhhc18,
Zdhhc2, Zdhhc20, Zdhhc21, Zdhhc23, Zdhhc24, Zdhhc3, Zdhhc4, Zdhhc5, Zdhhc6, Zdhhc7, Zdhhc8, Zeb1, Zeb2, Zer1, Zfand1, Zfand2a, Zfand2b, Zfand3, Zfand4, Zfand5, Zfand6, Zfas1, Zfat, Zfc3h1, Zfhx2,
Zfp1, Zfp1004, Zfp1005, Zfp1006, Zfp1008, Zfp101, Zfp105, Zfp106, Zfp11, Zfp110, Zfp111, Zfp112, Zfp113, Zfp114, Zfp119a, Zfp119b, Zfp12, Zfp120, Zfp128, Zfp13, Zfp141, Zfp142, Zfp143, Zfp146, Zfp148,
Zfp157, Zfp160, Zfp169, Zfp174, Zfp180, Zfp182, Zfp184, Zfp189, Zfp2, Zfp202, Zfp207, Zfp212, Zfp213, Zfp217, Zfp219, Zfp235, Zfp236, Zfp239, Zfp24, Zfp248, Zfp251, Zfp26, Zfp260, Zfp263, Zfp266,
Zfp267, Zfp268, Zfp27, Zfp273, Zfp275, Zfp276, Zfp277, Zfp28, Zfp280b, Zfp280c, Zfp280d, Zfp281, Zfp282, Zfp286, Zfp292, Zfp3, Zfp30, Zfp316, Zfp318, Zfp319, Zfp322a, Zfp324, Zfp326, Zfp329, Zfp334,
Zfp341, Zfp346, Zfp35, Zfp354a, Zfp354b, Zfp354c, Zfp358, Zfp36, Zfp362, Zfp365, Zfp367, Zfp369, Zfp36l1, Zfp36l2, Zfp37, Zfp382, Zfp383, Zfp384, Zfp385b, Zfp385c, Zfp386, Zfp39, Zfp395, Zfp397, Zfp398,
Zfp40, Zfp407, Zfp408, Zfp41, Zfp410, Zfp414, Zfp418, Zfp420, Zfp422, Zfp426, Zfp429, Zfp438, Zfp444, Zfp446, Zfp449, Zfp451, Zfp454, Zfp455, Zfp456, Zfp457, Zfp458, Zfp46, Zfp462, Zfp467, Zfp472,
Zfp473, Zfp493, Zfp507, Zfp51, Zfp511, Zfp512, Zfp512b, Zfp513, Zfp518a, Zfp518b, Zfp521, Zfp523, Zfp524, Zfp526, Zfp532, Zfp54, Zfp551, Zfp553, Zfp558, Zfp560, Zfp563, Zfp566, Zfp568, Zfp574, Zfp579,
Zfp58, Zfp580, Zfp583, Zfp592, Zfp593, Zfp595, Zfp597, Zfp598, Zfp599, Zfp60, Zfp605, Zfp606, Zfp607b, Zfp608, Zfp609, Zfp61, Zfp612, Zfp617, Zfp619, Zfp62, Zfp622, Zfp623, Zfp628, Zfp629, Zfp637,
Zfp638, Zfp639, Zfp64, Zfp644, Zfp646, Zfp65, Zfp652, Zfp653, Zfp655, Zfp658, Zfp661, Zfp663, Zfp664, Zfp667, Zfp668, Zfp672, Zfp677, Zfp68, Zfp687, Zfp688, Zfp689, Zfp69, Zfp691, Zfp692, Zfp696,
Zfp697, Zfp7, Zfp703, Zfp704, Zfp706, Zfp707, Zfp708, Zfp709, Zfp710, Zfp712, Zfp715, Zfp719, Zfp729a, Zfp729b, Zfp738, Zfp74, Zfp740, Zfp746, Zfp747, Zfp747l1, Zfp748, Zfp759, Zfp760, Zfp763, Zfp764,
Zfp764l1, Zfp768, Zfp770, Zfp771, Zfp772, Zfp773, Zfp777, Zfp784, Zfp786, Zfp787, Zfp788, Zfp790, Zfp799, Zfp800, Zfp808, Zfp809, Zfp81, Zfp810, Zfp82, Zfp821, Zfp825, Zfp830, Zfp839, Zfp84, Zfp846,
Zfp85, Zfp850, Zfp865, Zfp866, Zfp867, Zfp868, Zfp87, Zfp871, Zfp874a, Zfp874b, Zfp879, Zfp882, Zfp9, Zfp90, Zfp91, Zfp93, Zfp932, Zfp933, Zfp935, Zfp938, Zfp94, Zfp940, Zfp942, Zfp943, Zfp945,
Zfp946, Zfp949, Zfp950, Zfp952, Zfp953, Zfp954, Zfp956, Zfp958, Zfp959, Zfp961, Zfp974, Zfp975, Zfp994, Zfpl1, Zfpm1, Zfr, Zfr2, Zfx, Zfyve1, Zfyve16, Zfyve19, Zfyve21, Zfyve26, Zfyve27, Zfyve28,
Zfyve9, Zglp1, Zgpat, Zgrf1, Zhx1, Zhx2, Zhx3, Zic4, Zik1, Zim1, Zkscan1, Zkscan14, Zkscan16, Zkscan17, Zkscan3, Zkscan4, Zkscan5, Zkscan6, Zkscan8, Zmat1, Zmat2, Zmat3, Zmat5, Zmiz1, Zmiz2,
Zmpste24, Zmym1, Zmym2, Zmym3, Zmym4, Zmym5, Zmym6, Zmynd10, Zmynd11, Zmynd12, Zmynd15, Zmynd19, Zmynd8, Znfx1, Zng1, Znhit1, Znhit2, Znhit3, Znhit6, Znrd2, Znrf1, Znrf2, Znrf3, Zp1, Zpbp,
Zpbp2, Zpr1, Zranb1, Zranb2, Zranb3, Zrsr2, Zrsr2-ps1, Zscan10, Zscan12, Zscan2, Zscan20, Zscan21, Zscan22, Zscan25, Zscan26, Zscan29, Zswim1, Zswim4, Zswim6, Zswim7, Zswim8, Zswim9, Zup1, Zw10, Zwilch,
Zwint, Zxdc, Zyg11a, Zyg11b, Zyx, Zzef1, Zzz3
